Organism: Homo sapiens
Source: KEA3, BioGRID 2021 library
Content: binding partners from BioGRID

Interacting proteins (7):
PPM1G, TRIP10, PACSIN2, FCHSD1, HNRNPL, SRPK2, PACSIN3

Kinase: SBK1 (SH3 domain binding kinase 1)
